primary pigmented nodular adrenocortical disease 3
Rattus norvegicus, Rat Genome Database disease ontology annotations

A primary pigmented nodular adrenocortical disease that has material basis in heterozygous mutation in the PDE8B gene on chromosome 5q13.3.

Identifier: DOID:0070548
Synonyms: adrenal Cushing syndrome, due to PPNAD3; PPNAD3
Parent terms: is a primary pigmented nodular adrenocortical disease
Evidence codes: ISO sequence orthology

Genes annotated directly (1):
- Pde8b (phosphodiesterase 8B): ISO from OMIM; ISO from ClinVar PMID:24033266
